Organism: Mus musculus
Source: miEAA, miRTarBase mature

microRNAs (3):
- mmu-miR-3093-5p
- mmu-miR-3102-3p
- mmu-miR-742-3p

microRNA set: Sox3
